Organism: Homo sapiens
Source: Probes & Drugs

Targets (21):
- SKA: biochemical pActivity 5.56
- HDAC6 (histone deacetylase 6): biochemical pActivity 5.67
- GDI1 (GDP dissociation inhibitor 1): biochemical pActivity 4.94
- PTPN11 (protein tyrosine phosphatase non-receptor type 11): biochemical pActivity 5.59
- NSD1 (nuclear receptor binding SET domain protein 1): biochemical pActivity 5.51
- CES2 (carboxylesterase 2): biochemical pActivity 5.34
- EZH2 (enhancer of zeste 2 polycomb repressive complex 2 subunit): biochemical pActivity 5.05
- PTPN6 (protein tyrosine phosphatase non-receptor type 6): biochemical pActivity 5.71
- POLB (DNA polymerase beta): biochemical pActivity 4.7
- EPAS1 (endothelial PAS domain protein 1): cellular pActivity 4.99
- AKR1B1 (aldo-keto reductase family 1 member B): biochemical pActivity 5.0
- FBXO3 (F-box protein 3): biochemical pActivity 5.9
- MAPT (microtubule associated protein tau): biochemical pActivity 5.28
- SUZ12 (SUZ12 polycomb repressive complex 2 subunit): biochemical pActivity 5.05
- REP: biochemical pActivity 4.64
- BLM (BLM RecQ like helicase): biochemical pActivity 4.6
- TGR: biochemical pActivity 5.05
- RORC (RAR related orphan receptor C): biochemical pActivity 5.0
- KDM1A (lysine demethylase 1A): biochemical pActivity 4.78
- HIF1A (hypoxia inducible factor 1 subunit alpha): cellular pActivity 4.99
- EED (embryonic ectoderm development): biochemical pActivity 5.05

Compound: TANSHINONE I
